# TTF1

Organism: Homo sapiens
Source: Enrichr library huMAP
Set type: proteins that physically interact with the named protein or belong to its complex
Resource: http://proteincomplexes.org/

Genes (51):
- NOP16 (NOP16 nucleolar protein)
- LIN28B (lin-28 RNA binding posttranscriptional regulator B)
- RPF2 (ribosome production factor 2 homolog)
- RPL15 (ribosomal protein L15)
- LARP7 (La ribonucleoprotein 7, transcriptional regulator)
- LYAR (Ly1 antibody reactive)
- GAR1 (GAR1 ribonucleoprotein)
- DDX56 (DEAD-box helicase 56)
- RPL17 (ribosomal protein L17)
- RPL7L1 (ribosomal protein L7 like 1)
- DDX21 (DExD-box helicase 21)
- SURF6 (surfeit 6)
- RRP9 (ribosomal RNA processing 9, U3 small nucleolar RNA binding protein)
- RPL36A (ribosomal protein L36a)
- RPS24 (ribosomal protein S24)
- DDX27 (DEAD-box helicase 27)
- REXO4 (RNA exonuclease 4)
- RPS13 (ribosomal protein S13)
- MYEF2 (myelin expression factor 2)
- NIP7 (nucleolar pre-rRNA processing protein NIP7)
- FTSJ3 (FtsJ RNA 2'-O-methyltransferase 3)
- TENT4B (terminal nucleotidyltransferase 4B)
- NSA2 (NSA2 ribosome biogenesis factor)
- RRS1 (regulator of ribosome synthesis 1)
- DDX24 (DEAD-box helicase 24)
- PES1 (pescadillo ribosomal biogenesis factor 1)
- GLYR1 (glyoxylate reductase 1 homolog)
- GTPBP4 (GTP binding protein 4)
- NOC3L (NOC3 like DNA replication regulator)
- DHX30 (DExH-box helicase 30)
- ZNF771 (zinc finger protein 771)
- NOP53 (NOP53 ribosome biogenesis factor)
- RRP8 (ribosomal RNA processing 8)
- EBNA1BP2 (EBNA1 binding protein 2)
- ZNF770 (zinc finger protein 770)
- ZCCHC9 (zinc finger CCHC-type containing 9)
- DDX10 (DEAD-box helicase 10)
- DDX31 (DEAD-box helicase 31)
- GNL3 (G protein nucleolar 3)
- NSD2 (nuclear receptor binding SET domain protein 2)
- FYTTD1 (forty-two-three domain containing 1)
- CCDC137 (coiled-coil domain containing 137)
- BRIX1 (biogenesis of ribosomes BRX1)
- DKC1 (dyskerin pseudouridine synthase 1)
- BOP1 (BOP1 ribosomal biogenesis factor)
- LLPH (LLP homolog, long-term synaptic facilitation factor)
- MYBBP1A (MYB binding protein 1a)
- RBM28 (RNA binding motif protein 28)
- GZF1 (GDNF inducible zinc finger protein 1)
- ZC3HAV1 (zinc finger CCCH-type containing, antiviral 1)
- NOL12 (nucleolar protein 12)
